Organism: Homo sapiens
Source: ChEA3 tissue library, fibroblast
Content: genes co-expressed with the factor in samples of this tissue

Co-expressed genes (300):
HMGN2P34, RP11-384B12.2, RP11-587P21.1, RP3-481F12.1, RP11-221H10.1, RP11-526K21.2, MTND5P24, RPL39P40, POMGNT2, RP11-686D22.7, CSTF1, CASP9, MRPS9, RP11-74D7.1, CYB5R5, STK3, RP11-162O12.1, C18orf54, RP13-685P2.8, MPHOSPH10, POLE3, NUP58, GTPBP4, PGBDF, GS1-304P7.1,
TBK1, TMEM167A, RP11-460N20.4, RP13-672B3.2, SMN2, RP11-291O7.1, SHPRH, AC026954.6, FYTTD1, EIF3E, SUMO1, DNAJC19P7, CCDC43, TTK, CYRIB, C2orf69, COX11, RP11-123K3.4, TGM3, DCAF13, PIGC, XRRA1, NIP7, IMPACT, CTC-260E6.12,
COX11P1, PSMD12, CNN3P1, FANCF, LARS1, GTF2H2, METTL5, CYB5AP4, PSMA4, ZNF433, GRPEL2, NANP, ATAD2B, RP11-58A11.2, ZNF718, MARCHF7, ACTR6, PSMC6, SMARCAD1, INTS8, RNF2, WNK4, RINT1, TXNDC8, BTF3L4,
MRPL3, ARGFXP2, MMADHC, CRBN, AC007040.11, TRIQK, CELA2B, MRPS35, ZNF7, NIFK, CALM2, KATNBL1, NUP155, RPL5P2, MSANTD3-TMEFF1, TRIM64, OR2B2, PELO, G3BP1, NBN, PGM3, RBM27, CEBPZ, TFAM, CAPZA2,
CSNK1G3, TTC33, CTD-2033A16.2, SRP9, PTTG1, SRFBP1, TXNDC9, GPR52, CYCS, SLC35B1, EIF4E, TRAPPC13, ZNF613, ZNF146, TGS1, MRPL42, RCHY1, TSN, ZNF738, UBE2W, HNRNPLL, PRPF40A, SUB1, CCT8, HSPA14,
SRIP2, ZNG1A, TMX1, C3orf38, VBP1, SNRNP40, SET, OR13C3, ZNF559-ZNF177, SAGE4P, TDG, NPM1, RIOK2, SCN10A, SSBP1, SRSF7, SH3GL3, USP44, LRP5L, ARL1, MRPL19, MBL2, THOC1, PSMA2, CSTF3,
RP11-927P21.12, ORC5, FASTKD3, RP11-476I15.6, MORF4L2, KCNJ14, RP11-315D13.1, MRPL39, RP11-113D6.10, GCSH, BZW1, WNK3, HMGB1P3, HAUS6, PSMD14, NDUFA5, CEP57, REST, ERV3-1, HDAC2, GPBP1, LARP4B, YWHAZ, PTGES3, CDKL3,
BCAS2, EIF3M, ZFAND1, TMBIM4, SNRPE, CWC22, TRAM1L1, CACYBPP1, NDUFAF4, RTKN2, PYURF, ZNF121, ACTL6A, ATG5, RP11-91P24.1, B3GAT1, MRPS18C, TMEM126B, SMARCE1P4, LRRC40, PPAT, SNX4, TEFM, UBE2G1, BCCIP,
LYPLA1, SRSF3, PRDX3, CTD-2583A14.11, EIF2S1, NOL11, MAP6D1, ARF4, VMA21, MBIP, PUS7L, TMCO4, ESCO1, PMPCB, CH507-236L23.2, CH507-338C24.2, AMY2B, EDRF1, LSM5, DPY30, UBN2, ALG8, RBIS, BCAT1, ANAPC10,
GLO1, EEF1AKMT2, NDC1, DDX18, PIBF1, ZNF211, SELENOF, RPE, MRPS31, WDR75, NDUFB4P1, TM9SF2, ZNF770, UBLCP1, PPA2, TRIM32, SP4, NAA25, NUDT16L2P, MAPK6, PUM3, ABCE1, TRIAP1, AK6, MRPL22,
CCT4, HAUS1, CCDC112, ORC3, TUNAR, SSB, UBE2V2, ZNF714, SLCO4C1, KLHL7, STRAP, SDHAF3, FKBP3, TAF7, SEC61G, CDC40, XRCC5, PARPBP, SMIM10L1, LARP4, GDI2, GRAMD1C, TCEAL8, ADH5P3, PUS7,
RIF1, TPRKB, CEP57L1P1, MSH2, POLR3G, ZNF678, RNF138, THAP5, VTA1, CCDC117, TRDMT1, CCDC138, LARP7, PHF6, PSMA3, CIAO2A, ILF2, PMS1, RAB1A, RPL7L1P10, PRPS2, ARHGAP42, MRPL47, HSPD1, ZNF615

Transcription factor: ZNF569 (zinc finger protein 569)
